Organism: Homo sapiens
Source: Biocyc, Enrichment Map gene sets

Genes (6):
CDA, UPP2, DPYS, DPYD, UPP1, UPB1

Pathway: superpathway of pyrimidine ribonucleosides degradation
Identifier: PWY-7209
